microRNA set: CMP-N-acetylneuraminate transmembrane transporter activity (GO:0005456)
Species: Mus musculus
Database: miEAA, GO Annotations indirect mature

microRNAs (10):
- mmu-miR-692
- mmu-miR-142a-5p
- mmu-miR-340-5p
- mmu-miR-183-5p
- mmu-miR-410-3p
- mmu-miR-205-5p
- mmu-miR-344e-3p
- mmu-miR-712-5p
- mmu-miR-344d-3p
- mmu-miR-377-3p
